protein import into peroxisome matrix, substrate release
Homo sapiens, Gene Ontology annotations

The process by which the cargo protein is released into the peroxisomal matrix, following translocation across the membrane.

Identifier: GO:0044721
Parent terms: is a protein-containing complex disassembly; part of protein import into peroxisome matrix
Aspect: biological process
Evidence codes: IC inferred by curator; IDA direct assay; ISS sequence or structural similarity

Genes annotated directly (5):
- PEX14 (peroxisomal biogenesis factor 14): involved in, IDA (has participant CAT) PMID:21976670
- PEX10 (peroxisomal biogenesis factor 10): involved in, ISS PMID:35768507
- PEX2 (peroxisomal biogenesis factor 2): involved in, ISS PMID:35768507
- PEX5 (peroxisomal biogenesis factor 5): involved in, IC PMID:25538232; IDA (part of cellular response to reactive oxygen species) PMID:26344566; ISS
- PEX12 (peroxisomal biogenesis factor 12): involved in, ISS PMID:35768507
